# ME1 (malic enzyme 1) (part 2 of 5)

Organism: Homo sapiens
Source: GTRD 20.06
Method: at least one ChIP-seq meta-cluster of the factor in the promoter, -1000 to +100 bp from the transcription start site

Bound genes, continued:
HMG20B, PPID, SLC5A2, SCOC, SURF1, ABR, PRC1, ATG4D, HRAS, LCDR, LINC01260, ENSG00000282922, ENSG00000246263, ENSG00000229715, RANBP10, CREM, AC023302.1, TESC, TRMT10B, ENSG00000233124, TMEM243, DSP, ENSG00000255666, COL5A1, VMP1,
GPN3, ASNS, TLCD1, FOXD2-AS1, AL360268.1, ATXN7L1, BSCL2, RASA2, AC007036.2, PTK6, EDN1, SAP130, NQO1-AS1, SNAP91, TUBGCP6, SLC35G6, SESN2, HYPK, AC114488.3, PURB, RPS27L, IDUA, ENSG00000224063, YES1, AC011891.2,
DMAP1, AC067930.1, INTS1, DTD1, HIP1, AL023693.1, RPGRIP1L, CSE1L, NICN1, ACTR3C, SLC44A2, PUM3, RNF115, METTL25B, TSPO, EEF1D, SPATA33, SOSTDC1, AC008250.2, RPS3AP9, HBA1, ENSG00000283219, SELENOO, AP000477.1, FAM120A,
NDUFV1, ABCC13, CLDN3, ENSG00000241907, AJ009632.2, DDIT4-AS1, MRPS35, ENSG00000219222, ENSG00000277324, MCCC2, URM1, SVBP, LINC02099, LIN7C, SULF1, AP1M1, BAP1, MMADHC, G3BP1, RNA5SP293, ANKRD29, RPL36AP18, AC006435.1, COX6A1, AC023310.4,
MYH7B, RNU6ATAC40P, ZNF610, ZFP36L1, ZNF669, UBE2Q1, ARG2, TRAM1L1, TRAJ38, AC103808.2, ENSG00000280347, ENSG00000235549, PHETA1, ATP13A2, YLPM1, PRR15, LINC02015, PPFIA2, AC104564.4, CARNMT1, ENSG00000248978, AC125603.1, SPAG6, ENSG00000236500, ABCC3,
KLHL9, ENSG00000259843, RNU6-308P, MX1, CD40, AL133410.1, LINC03064, CHST10, ACOT2, LINC02408, LUZP1, ENSG00000186301, RDH13, MIR132, SLC22A20P, ENSG00000264458, PTBP1, CMC2, ENSG00000224080, SCUBE2, CLTA, DDX39B, MEP1A, ENSG00000244479, CFAP298,
PLEKHM1, BZW1, LOC101928893, CHD7, AC007991.2, SIN3A, LOC101927879, PITX1, KAT6B, AC105105.4, ENSG00000257808, NAA50, PIGK, MTIF2, DBT, ENSG00000268133, RRP8, JPT2, PRKAR1A, HRH3, LRP3, COMTD1, ERAL1, AC020978.5, PRR5-ARHGAP8,
PGK1, EXTL2, CHRNE, AC026471.4, MAP1S, ENSG00000256769, LOC124900175, EPCAM, MIR30A, SEC31A, RNA5SP44, FAT1, MIR4276, AL022318.1, TRBV21OR9-2, AVEN, FAXC, HK1, NECAB3, RADIL, CYTH3, PARN, MRPL33, ASTE1, PIK3R3,
THYN1, RINT1, TWSG1, C2orf80, WDR5, ENSG00000257683, GUCA2B, MORC2, TTTY16, P2RX4, RNA5SP190, PPIL6, KCNK13, SLC22A4, UBE4B, EIF4ENIF1, TWNK, MIR5681B, SPAG16, ELMOD1, DENND3, PIGC, SLAIN1, TRAF6, MDP1,
SNORD4A, LINC03015, ENSG00000258230, PCK1, AKAP12, GDE1, LINC01093, SUPT4H1, ADGRF5P1, STYXL2, NDRG3, ADPRHL1, SECISBP2L, CPSF4, RFC4, ITPRID1, NIPSNAP3A, LINC02731, SNORA50A, BFAR, ENSG00000242136, NAGPA, AL807740.1, SNORA24B, AC015813.4,
ENSG00000260702, CENPM, TMEM220, RFT1, BARD1, ZNF433, LYPLA2, UBE2G2, DALRD3, CIMAP1C, AP001267.4, TWF2-DT, ASAP2, MKLN1, DAZAP1, ENSG00000114374, HS3ST5, IGLV3-12, ZNF324, PLCB2, DDX41, RPL22L1, RIMS1, GANAB, MCC,
HMBS, PPIA, ERO1A, ENSG00000251301, MIR1302-3, RBM45, HSD17B7, LOC105370969, CANX, ENSG00000245750, FLACC1, ENSG00000261732, CCDC50, ENSG00000250678, ADAT3, ENSG00000215409, AC090739.1, TRAV38-2DV8, XRCC3, TMEM183A, FEN1, PBLD, ZNF573, ENSG00000229303, ENSG00000232212,
NR2C2, ENSG00000249352, PPP1R26, UBE2F, LRP10, CCDC27, RTCB, HPX, TLE1, PSIP1, PTGR2, PRCD, HIF1AN, ZNF467, LTV1, COPZ1, AC064836.3, IL23R, CYP2U1, DDR2, GMNN, MIR5089, CATSPERG, ENSG00000279093, ENSG00000203804,
AF131216.4, AL161645.1, IL33R, ENSG00000215878, SET, KRT14, AL133396.2, ANKRD55-AS1, SMURF2, OTUD6B-AS1, AMTN, BLVRB, SNX29, AL139246.5, LOC124900275, RPL26P8, ENSG00000226756, AL139241.1, MYOM2, TNFRSF21, XPO6, DNAJC10, ENSG00000231991, RBMS3, AC006538.3,
RAPGEF4, C1orf74, PJVK, MIR4733HG, SEZ6L2, CT70, NLK, CTPS1, DCLK2, CRCT1, LOC124902815, ITFG2, ENSG00000241098, COL4A4, CLN6, ENSG00000226859, AC009041.4, ENSG00000248740, LCN15, DLG3, SLC25A46, TIGD2, AC080078.1, ZNF641, ENSG00000198106,
TAPBPL, FSCN1, AC131934.1, UNC79, ENSG00000270332, CALHM4, ENSG00000270269, AKAP2, AGPAT3, LMNA, PEDS1-UBE2V1, SAP30, DGKD, GCDH, ENSG00000228175, SCMH1, ZBTB7C, NRCAM, RPL23AP77, RPL7P37, NOTCH4, JTB, MINDY4, AC018761.2, SPPL2B,
AL512643.1, CREB1, SPX, ENSG00000262587, ATP5MC1, ENSG00000269755, ENSG00000271275, TBL2, SKAP2, IGHD4-23, AC008735.1, ENSG00000232912, TXNL4A, SNORD63, ANXA4, GABRB3, PDXK, L3MBTL3, RNPC3, POR, CDK16, ADCK2, GLG1, ENSG00000241592, RNU6-117P,
PAFAH1B3, NRBF2, ENSG00000179082, SFXN4, SPARCL1, ZNF524, NUP93, LINC02057, LAMP5, DAB2, RPS3AP38, RCCD1, NDUFA13, ENSG00000215367, ENTPD5, CCDC159, ENSG00000267750, MAGIX, SLC9A5, ZC3H11A, BTBD19, TMUB1, MIPEP, SMARCA5, ARHGAP5,
CNKSR3, NEK5, ENSG00000279993, SEMA3C, MIR4259, GMFB, AC073314.1, SUGCT, TTC7A, CCDC86, RNU6-1061P, HLTF, MICU2, ME2, MBNL2, RHPN2, EIF3G, AHSA1, ENSG00000237620, TPCN1, NRIP3-DT, RGS22, LEPROT, TP53BP1, STMN3,
ENSG00000273299, ENSG00000261265, HDAC9, CNTD1, MRAS, PTPRF, FAM185A, PACS2, BUD31, CAAP1, C11orf91, DSG1-AS1, HTR2B, RBCK1, FAM13B, BPTF, ENSG00000236643, ZNF775, CTDSPL2, TESK1, TRMU, ATG101, AC027682.4, F2R, ENSG00000237138,
PRKCE, SLC9A7, APOM, MIR4307HG, HCG20, CHERP, GCH1, ENSG00000283208, BLOC1S4, IKBIP, ZMYND8, RNU6-1234P, IPO8, ENSG00000283623, TBX15, ROBO2, FBL, CENPP, ZYG11B, RNA5SP222, CSRP2, PRELID1, ZNF616, TANK, AL359715.2,
MAP2K4, PTPRO, TYRO3, FEZF1, DDOST, TEX38, SLC71A1, BRMS1L, MT-ND4, ZNF587B, U91328.2, FXN, AL157400.5, BMP2K, EBF3, PRPH, ENSG00000234175, LINC00847, BMERB1, AL135878.1, AC139149.1, ENSG00000255727, RNF41, POLD2, DEPP1,
ITGA3, OR51R1P, EIF3L, AL512652.1, LINC01778, ENSG00000231584, DPP8, GSTM2, LTB4R2, DNAH9, TMT1A, RRBP1P1, ENSG00000227508, PRG4, PTK2, ADGRB1, ASIC5, HMGXB4, SNORA51, MRPL2, STRBP, PCA3, AC005828.3, RGS17, ENSG00000233396,
NPFFR2, MIR186, DCDC2B, ZNF709, TMEM179B, GALNT10, MAPK9, WNK2, ARMC1, AC243571.2, RPL23AP50, DUX4L17, DDX39A, CSGALNACT1-AS1, EBPL, ENSG00000283620, ACER1, VCAN-AS1, CSTPP1, ORAI3, KY, NAA80, MIR3677, FUZ, AL365436.2,
SLC2A6, ASB8, ENSG00000278451, RN7SL304P, PARD3, ARL8B, ENSG00000214875, LMTK1, RNY4P20, MMD, PDP2, ENSG00000257129, LCN12, NUDT12, XRN2, CHRNA2, RNU6-830P, STXBP5-AS1, ARMC8, BPHL, ENSG00000261574, CAPRIN2, THOC7, BNIP3L, P4HTM,
RAB34, ENSG00000248785, RN7SL499P, PISD, RPL35A, MRPS24, AL162386.2, ENSG00000234678, RNASE9, EPB41L4A-AS3, ROM1, NUDT18, ENSG00000237555, CCNB2, TRAF2, AHCYL2, DCAF12, HOXC4, RASGEF1B, NFATC1, ENSG00000267561, ZBTB47, AC104653.2, PGLYRP2, RING1,
LTB4R, AL139287.1, LSR, SLC37A3, ENSG00000267530, ENSG00000257062, COA8, LOC124900399, FLII, SIK3, MAGEF1, MICALL1, XIAP, TMEM219, ENSG00000144455, IGF2BP2-AS1, CFAP184-OT1, AC093424.1, RNA5SP221, ARPP19, VPS53, GMPR2, AC004803.1, SEPTIN7, AC007497.1,
RAPGEF6, AC106874.1, PTGS2, LOC124902923, PHLDA2, DEPDC5, RPL34P18, ELMO1, NPY1R, GSDMC, AK2, FLVCR2, SLC16A1, PNMA1, ENSG00000232947, MSANTD3, ZRANB2, KRTAP5-5, GSTK1, LRRC46, LANCL1, GABRB2, DIS3L, PNPLA7, MOSMO,
LURAP1L, SNORD14B, CFAP300, ENSG00000254812, ENSG00000235957, MRPL42, LTBR, GFOD2, RNU4-47P, MYDGF, AFG3L1P, BLOC1S2, EHD1, AC090559.2, TEN1-CDK3, LARS2, UBE2V2, RBM47, POLDIP3, MIR4428, PTMS, SLIT1, LINC02963, ENSG00000242552, MAP1LC3B,
ATP6V1C2, ENSG00000279294, NSUN3, ENSG00000230415, FAAP100, ENSG00000215493, PIGM, CHI3L1, ATF3, ENSG00000257288, ENSG00000253348, AKAP9, TSC2, TUBAP2, SLC16A10, AC002064.2, MTERF2, ENSG00000256343, RNF145, ENSG00000272319, RNF32, CHN2, ASGR1, CROCC, USP42,
TRIB3, FOXD1, ENSG00000274064, RSRC1, DGAT2, STARD3, SAPCD2, ANKRD11, MIA3, TRAJ37, CABLES1, ANGPTL6, ENSG00000228643, THOC6, LOC613206, RN7SL20P, LOC105376588, PPM1L, GINS1, MIR181A2HG, FAM120B, HOXB2, ZFP64, TMEM266, LINC01549,
ENSG00000259316, TBCCD1, LOC124900425, SMPD1, COQ3, SIGIRR, NUDT16-DT, HOXB6, FAM89A, KCTD3, SCP2, PSTPIP1, RNF157, CERS6-AS1, AC093725.2, ENSG00000205754, ZSCAN5A, RNA5SP456, SNORD38A, LGR4-AS1, MIR449C, GPATCH4, NUDT14, AL357793.1, GPR12,
C19orf12, ENSG00000132204, OGN, WDR7, PFKM, KLHL38, KIF26B, KTN1, HOXC12, NMBR, ELAC1, DPP10, ENSG00000257139, WNT9A, JCAD, KRTAP3-1, OLFML2B, LRIG3, SNORD36C, PRKCA, NIT2, CTSF, NDE1, STXBP5, FOXK2,
LINC01682, CYP2R1, ZNF766, ENSG00000267532, CPVL, DNAJB6, ENSG00000265794, GCN1, TRPC4AP, ENSG00000260650, GLS, PVALEF, ZNF585A, ENSG00000259350, TUFMP1, CHEK1, NCAPH, YDJC, RCL1, FBXO24, MIR3165, LINC00609, AC073575.2, MVP, ST3GAL6,
AL117378.2, NREP, TCF7, U47924.2, USP46, SCARA3, ITGAL, TMEM238L, RN7SL299P, TMEM69, DCAF4, ZNF768, ENSG00000241202, LCEP4, TOGARAM2, GNRH2, OR2V2, TPD52, YWHAZ, RPS6KA5, MED11, KRR1, LINC02985, DIAPH2, AC009148.1,
AC103808.3, C2CD3, HEXD, RBBP8NL, AL031274.1, ENSG00000245694, LINC00968, LINC01495, ITPK1, ZNF713, GGTA2P, LIX1, MX2, IL15, LDAF1, DTX3, ABCA4, LINC00885, SPINT3, ZSWIM8, ENSG00000237879, KDM5A, AC091062.1, MAGOHB, PAWR,
MT1X, ENSG00000232044, IFT172, SI, PCDHGC3, SENP5, MRPS12, KXD1, RRP15, PKP1, GLMP, ENSG00000230955, ENSG00000280326, AGAP3, TBC1D30, KIF27, ENSG00000279591, CFAP299, PIK3C3, GSC, DENND1B, OSBPL7, MIR4670, TRAPPC12, CYFIP1,
BCAR1, NAF1, MT-TS2, COMMD2, MED12, ENSG00000236176, RNU6-886P, ZNF471, ENSG00000278963, PRKAR1B, TSPAN3, GTPBP4, ARSB, CCDC134, AC027018.1, TMEM47, REV1, LINC00964, MED23, RNU6-2, ENSG00000254342, ENSG00000279450, ZNF780A, AC005277.1, USP14,
C1QTNF6, LOC101927089, KRT80, AC092920.1, MIR6799, ENSG00000279253, MACC1-OT1, BRD2, ENSG00000282995, ARPC2, MIR4295, MTX3, LINC02052, PTCD1, AC104984.1, DORIP1, PAK2, AC019197.1, REPIN1-AS1, AL355075.3, ENSG00000278896, AC007038.2, FSIP2, TMEM138, KCTD6,
GABRA2, ENSG00000256748, PLPP1, KNDC1, INAVA, WDR13, EGR2, BRMS1, TRAF3IP2, RAD18, STAT6, PPP2CB, DDX4, AC004054.1, CHIC2, REV3L, TMEM14C, ST6GAL1, MTBP, AP001330.4, CAMKK1, COL4A2-AS1, CTBS, MAPKAP1, ENSG00000217897,
MBD6, LOC101927143, ENSG00000218125, RNU5D-1, NAT2, ENSG00000245330, RPS14, TTC12, MIR5687, CDKL1, ZNF121, ATP11A, ENSG00000226580, ALKBH5, SNRPA1, DUOX1, LARGE1-AS1, AZI2, RNU6-742P, HSBP1, TACC2, STK11, ZNF227, NRIP1, LOC102723878,
RAB3D, ARHGEF16, AAGAB, LINC01564, LINC01767, AC026401.2, FBXO3, ENSG00000251254, ENSG00000248408, TXNDC15, SNORD63B, WWP1, SLC16A7, EML5, ADPGK-AS1, AL358472.4, CA1, ABCA2, ERP29, APLP2, TMTC1, ZNF614, RPL23AP79, LOC101927661, ENSG00000279289,
NOL12, MLF1-DT, ENSG00000197943, RPL21P8, ENSG00000254953, CNTN3, MIR572, GOLPH3L, PNPT1, BICD2, CS, CDH23-AS1, ENSG00000263748, SPAM1, PODXL, SIPA1L3, CDCA5, ENSG00000249332, TPRA1, IWS1, ENSG00000100101, SNORA17B, LSM14A, TFDP2, LOC124903387,
ANKS1B, ENSG00000237978, LIX1L-AS1, NDUFB4P2, MSL1, LFNG, PABPC1L, NPHP4, PBXIP1, TSSK6, ENDOG, ALDH18A1, ZNF765, AL117341.1, AHI1, SESTD1, ENSG00000231856, LINC01109, AL021707.5, LOC100420775, SH3BP2, FBXO28, CNTRL, SQLE, AC090510.3,
PPCS, ENSG00000250825, CYP2W1, ANKRD19P, LGI4, EIF1B, FUCA2, KRT18P55, GBF1, LOC105370997, TNFSF4, PDIA3, LRRC31, QSOX1, ENSG00000254027, AC026780.1, PSMB6, MT-TH, SORD, KCNAB2, LERFS, ENSG00000232554, LINC02465, RTL9, RUSF1,
MIR6715A, RPS25, TMOD1, RNASEH2A, ARHGAP26, ENSG00000278982, ENSG00000255139, SSH3, GNA14, ZNF836, GDI2, PRELID3B, CRTC1, UBQLN1, RNU6-218P, SSTR5, ZNF625, TRIM23, FCHSD2, ASPA, PLA2G12A, SNORA21B, TRIM55, TRGV9, SLC7A7,
AC068675.1, HMGN1P14, AP003419.3, DTD2, SRSF4, ZNF747, LINC02288, PRPF19, SSBP2, ABCB5, TSPAN14, TSC22D4, RFFL, CLYBL, TNFRSF10A-DT, AC025437.5, DYNC1I1, KRTAP3-3, MIR4281, FBXO32, SNAPC4, MYH10, AGAP2, ZNF140, LINC02133,
C1orf21, MARCHF11-AS1, CDH26, UBAP2L, MORF4L2, ING4, ENSG00000213150, RNU1-103P, API5, GRM8-AS1, GPLD1, EPS15-AS1, ENSG00000206145, ZNF566, CIB2, CAPN1, RANGAP1, SLC41A2, ENSG00000269966, RNU7-38P, ARMC2, ENSG00000213310, EID1, BCL2L14, CFAP126,
NME3, AL158151.3, NAP1L4, RPP14, NDUFA6, ENSG00000217041, KRT4, SNRNP48, LOC124902477, ENSG00000257830, LINC02615, KCNIP2, AC016394.2, UTP4, STK32C, SUN1, PPFIA1P1, ENSG00000261437, ROCK1, ERMAP, ENSG00000281446, LOC102723324, ZDHHC5, TMEM53, AC104051.1,
NISCH, ENSG00000257820, SRRM2-AS1, ENSG00000267180, SULT6B1, SERPINB5, AC008507.2, RMND5A, NFE2L3, ENSG00000259010, ZNF205, ENSG00000244265, ZNF18, ARMH1, CHIT1, DNAJA2, YIPF1, KLHL29, SGMS2, FAM168A, RPS25P7, RAET1K, ZBTB22, SNORA41B, LINC01990,
NBAS, ENSG00000259556, ENSG00000233352, BLOC1S5-TXNDC5, ENSG00000259522, WDR43, NR2F2-AS1, PSMF1, ERMARD, AC023669.1, PLA2G4F, DCTN4, RAP2C, SSR2, RTF1, SEMA6B, G6PD, MIR762, ENSG00000261804, MALT1, SELE, AL022315.1, USP6NL, ENSG00000236307, DVL3,
LINC02366, HM13, AC074032.1, RABGEF1, TEX264, TRIM2, AL050331.2, DDX23, ENSG00000271779, SDC2, LOC124900561, ITGB1BP1, ENSG00000274173, SLC25A51, KBTBD2, HEATR3, GTPBP8, SEPTIN10, TK2, AC026461.3, MIRLET7E, ENSG00000223768, NUDT21, AKR1D1, PGLS,
RPL35AP15, ZNF865, ZNF559-ZNF177, ARHGDIB, NQO2-AS1, SNORD4B, AC078850.2, HSPB2-C11orf52, INO80C, EMSY, PLEK2, ENSG00000237158, THEM4, LOC101060067, ST8SIA6, SNAPC3, MIR4749, ARHGAP9, MSTO1, DNAH14, MEF2C-AS1, AC004870.2, PSMA1, BAD, PTCH1,
TAGLN2, AC113192.3, ENSG00000225302, RBAK, NOS1AP, ENSG00000259132, ENO3, SKIL, HAUS6, LOXL3, XPC, XTBD1, WDR6, RABGGTB, CREG1, LOC124905119, RPL36AP34, AMN1, IKBKB, ALG6, RNF32-DT, ENSG00000244619, CIAO3, LRRC75A, RBP5,
DEDD, SLC18B1, FTCD, ENSG00000224367, PITX1-AS1, REXO5, LOC101927575, TTLL5, ENKUR, ENSG00000273389, ENSG00000252690, RPL39P28, ATE1, BCL7A, MINPP1, DGUOK, SLC1A7, UMPS, ZNF441, TSPAN2, SSR3, CDC42EP3, GPRC5B, DUSP12, KLF6,
PRL, AC022509.4, KAT14, PRR27, ABCC11, RNU6-923P, AC008083.4, DCAF8, NMT2, PEX26, NACC2, CMTM4, GPAT4, RNU6-744P, C1orf56, ANXA5, LINC01090, PTPRG-AS1, PLK3, AC092849.2, ST7-OT4, RN7SL333P, MITD1, MYRFL, ENSG00000186854,
CRYZL2P-SEC16B, MIR1271, DEXI, CYP4F11, RFWD3, RNA5SP152, SNORA38, AHSG, ARMH3, AC069234.5, DAP3, ICA1L, PSME2, DNAH2, TEPSIN, ARVCF, NDUFA3, SHLD1, MTARC1, ENSG00000273112, CAP1P1, ARHGEF38, SLU7, SLC38A1, PASK,
DOCK5, ENSG00000240033, MIR212, PLAC9, TDRD9, ENSG00000283408, LINC03051, PCNX1, CTSZ, PLXDC2, LINC01482, SRPRB, EEF1AKMT2, CLCN6, ENSG00000279692, ENSG00000277496, ELP3, GLYATL2, CCDC80, SNORD45B, TMEM231, GINS2, SELENOW, ENSG00000276576, AP001063.1,
FLG-AS1, MXD3, AC024451.4, JOSD2, PGPEP1, MALSU1, SUMO2P14, HOXA11-AS, RNASEH1, ADCK5, DAGLA, ASB5, MIR647, CNBD1, MIR3142HG, TMX1, RN7SL496P, TAP2, ATP6V0D1, KRT85, FBXO15, SLC39A6, ENSG00000255734, AC026726.1, IFT46,
OSBPL6, LONRF2, NKAP, FIP1L1, RNU1-124P, IFI6, CAPNS1, KLHL7, SPMIP5, RCOR3, LAMTOR5-AS1, TSNAX-DISC1, MTAP, COPS7A, CENPB, COL4A2, ARHGEF7, ENSG00000271918, ZNF862, ENSG00000225711, NSD1, HADHA, HCG25, UCHL3, PRR7,
H1-10, SNHG20, FKBP4, KIAA1586, CLP1, ENSG00000235910, KIFC1, DNAJC8, SORBS2-AS1, ENSG00000256861, RSPH1, KRABD2, DNAH11, HYAL3, NR2F1-AS1, ENSG00000275630, RTN4RL1, SPAG9, HNRNPH3, TRBV20-1, CHKB, CLDN11, ENSG00000276664, UTRN, RGS7BP,
SMIM10L1, RPL5P24, FRG1-DT, DDAH2, MGST3, USP40, RNA5SP29, CDON, PRRX1, AL590666.3, ENSG00000279921, EPAS1, SUCLG2-DT, GRPR, ARL6IP4, ENSG00000256681, AL512310.2, SUPT5H, AC084125.1, ENSG00000219159, LRFN3, UROD, PRMT9, ISCU, DLL4,
AC134349.1, BUB3, HACD3, PDE7B-AS1, AP001208.1, ENSG00000277670, AC018521.2, NOTCH3, UBXN7-AS1, RCAN1, IRF6, BLCAP, DAAM1, MORN4, HMGB3P29, TRIM47, RN7SKP194, AC105219.2, HIBCH, CHRM1-AS1, GATD1-DT, NCAPG2, SLC49A3, ZNF30, GPR148,
AL110292.1, TTC39C, GPBP1L1, LOC284788, FANCM, MIR4776-2, TRIP11, HBS1L, ZNF621, PSMD1, ALOX12B, ICA1, RBM14, SLC12A9, IVNS1ABP, RPL22, YEATS4, DIRC3, AL136141.1, MIR7156, SRPRA, SPPL2A, RPL21P2, ENSG00000264914, CMTM7,
DOP1B, LPIN2, TPM3P9, MAP3K9, FBXO17, SNORD96A, ENSG00000250938, CELF1, AL354726.1, SRSF9, TNFRSF8, LOC101926964, SLC2A9, ENSG00000259130, UGT2B17, ZBTB8B, ANK3, RNA5SP176, AC003101.2, DLG2, ENSG00000276332, ENSG00000247699, DUSP26, EFNA4, PABIR3,
NR0B2, DENND2A, PHKB, MIR1243, SPSB1, KISS1, HINT2, CCL21, SRSF5, IRF2BPL, LIAT1, AC114489.1, ZNF282, AC006483.2, ARF4, ENSG00000227313, AL162726.1, ATP5PO, HDAC10, ADCY7, GOLGA3, ENSG00000213160, TTC1, TIFA, AC131254.2,
ENSG00000273812, LRRC8D, HLA-Z, AP001178.3, PREP, KRT8P12, ENSG00000254233, SNHG4, RNU6-92P, LOC124900306, OSGIN1, VWA8, EME2, MIR7849, CNKSR1, LYST, DCLRE1C, AC021146.12, RPL7L1, TM9SF1, RDH14, COPS9, ENSG00000215221, AC004702.1, RPS13,
NDUFS5, AC004241.4, ZNF8, IRX4, HR, HOGA1, AC010973.1, LZTS3, AC005261.2, AKT1, P2RX6, XPO7, RPS20P28, ZNF280D, LINC02739, REEP1, RNF138P2, ZGPAT, PPP1R12B, DGKA, ENSG00000260874, HSPB6, GRIA3, ATXN7L3-AS1, AC012442.2,
IFT43, MAFTRR, LOC105371129, SYNJ2BP, TRMT11, STK38L, SORD2P, RN7SL356P, PROSER2, SLC25A3, AC008443.4, ARF1, ZIM2, TMEM160, GDF11, MTND4LP26, INTS7, PKD2, AP000697.1, AC104472.1, ADAMTS18, ENSG00000206417, RPS20P17, PLEKHG4B, ENSG00000184012,
PPP4R3B, GNPAT, AC009065.7, LRRC8E, NDUFA8, ENSG00000261522, ENSG00000251396, SLC66A2, PAEP, KIF1C, AL139316.1, ANKMY1, AL589765.5, ENSG00000253865, LINC03065, SRCAP, DCXR, AL117379.1, PRSS54, DUSP14, ENSG00000279473, KLF9, DNAJC5B, ENSG00000258896, PTK2B,
LGI3, LOC124906382, EMP1, H2BP3, FITM2, ECE1, SATB2, SMIM10L2B, KRTAP27-1, TMED10, GCC2, NFATC4, MIR4429, EXOC2, HOXA13, BORCS5, ZCCHC7, CYYR1-AS1, VPS18, RAD23A, ACLY, FMO1, IGHVII-44-2, DMAC2L, AQP5-AS1,
SLC45A4, CORO2A, CSDE1, CCDC82, GLRX5, AC023158.1, MAPRE2, AC011491.3, CTNNBL1, PIP4P1, RPSA, PHF6, NRXN2, LUM, CREBL2, MIR211, ARL6IP6, AOPEP, RNU6-709P, EIF4A1, ENSG00000231398, BLZF1, STOX1, RPL18A, STT3A,
ENSG00000233730, CRYAB, KPNA6, ZFAT, RPL37P11, RNU5B-1, ENSG00000226239, MIR490, AHR, ENSG00000216775, ARHGAP42-AS1, RNU6-668P, LINC01391, CTDNEP1, MRTFB, LINC02941, MTFP1, MAPRE3-AS1, BTK, FGFR1OP2, AC010719.1, AC073283.2, CCNC, DSE, AC004160.1,
AL357054.3, SNORD14D, MVB12B, AC011815.1, APTX, LOC105372725, RNU7-54P, POP1, ENSG00000283040, INTS10, RNU6-1300P, MOV10, MTARC2, SOX9-AS1, ENSG00000279423, BCAS1, ADSL, SACK1G, RDH12, SAMMSON, PALMD, Y_RNA, ENSG00000251062, ALDH1A2, RBM15B,
LOC124903667, RN7SKP212, CERS2, PRDM1, ZNF276, SERPINC1, SVIL, LOC100420647, NPL, ENSG00000227660, MFAP4, AC006947.1, AP001619.1, C1orf53, PEX11G, ENSG00000276398, TFE3, MPZ, CHRM5, RASGRF1, ANO7, ZBTB20-AS5, RELL1, ENSG00000270866, MXRA7,
TRAJ31, ENSG00000224436, ZNF212, PA2G4, CHD9, TMEM62, AL161747.2, ZNF394, PSMB1, AC104564.3, WNT5B, ENSG00000226864, PALB2, SNTB1, SPECC1L-ADORA2A, XPOT, RNA5SP512, KCNIP4, NAGA, OLFML3, U91328.3, DHX30, MAX, RPS26, IPO11,
EML6, AC068985.1, NEU3, KANTR, INHBC, RESF1, FAHD2B, SIK2, TEX54, GRIN2B, MIR1255B2, RHOU, AL161668.1, ACACA, B4GALT6, C4BPB, SHISA5, KRTAP12-2, RAPGEF2, LOC101927839, WDR20, MDM2, KCNN3, TMEM80, AC012560.1,
TOLLIP, ENSG00000229399, FAM107A, HEXB, TOR3A, SCFD2, ATP6V0B, FIBIN, PIK3R1, ENSG00000271313, UTP23, ACADVL, EXOSC8, RN7SL442P, TPRG1LP1, GPR137, CRTAP, ENSG00000280177, RNU6-107P, VCL, RTKN, CFAP410, TMC6, UVRAG, USP19,
RAB30, JPH4, RNU6ATAC11P, TP53TG5, FILIP1L, ETNK2, CSMD1, ADGRF4, GPS2, RIOK3, ENSG00000257520, MORC3, TAOK2, STUB1, ENSG00000231004, RAB3GAP2, SLC67A2, TSHZ2, BAG6, SHISA6, AC004233.1, AKAP5, VPS11, FNDC1-IT1, CLUHP3,
PEX10, NSD2, UBP1, DNASE1L1, S100A1, ENSG00000255169, EPHB6, ENSG00000111780, ENSG00000260479, S1PR2, THAP12, LOC124900204, OTUB2, AC104461.1, RTN4IP1, GRIN2A, VPS25, AC100827.4, TCAIM, SWSAP1, TMEM74B, TEX2, CFLAR-AS1, SOAT1, PLEKHH2,
SNORA60, AC069213.1, LOC100421901, WIPI1, PLEKHF2, SCNN1D, ARPC4, RFXAP, TRUB1, KIF22, ENSG00000267426, ENSG00000258404, RNASE12, MIR3609, MT-TL1, LINC00324, ENSG00000214289, AC007998.4, SLC7A2-IT1, ENSG00000202187, E2F4, ZNF317, LOC105374171, BAZ2A, NINL,
ARL2BP, RNU7-25P, IAH1, TTC9, ZNF569, FSBP, UBE2D1, PRPF6, MTMR3, THNSL1, NRBP1, LRPPRC, TIAM2, MIDN, IL24, RN7SKP273, ENSG00000257894, CLEC4OP, SLF1, HYDIN, PPP3CB, ENSG00000267140, ENSG00000280040, EYA3, KCNJ5-AS1,
AC004241.2, ENSG00000237352, MIB1, DR1, ADA2, ENSG00000243675, DYNC1H1, SNORA80D, MYCNUT, SEMA7A, NDUFV1-DT, MIR378J, AC005332.4, PIP5K1B, TMPOP2, B3GAT3, ZNF322, SLC45A3, BRAF, ENSG00000228816, ENSG00000254066, RACGAP1, ZNF544, SEC24D, GLIS3,
HMGCS1, PMP22, STX5, LINC02817, ZBED8L, ANTXRL, SLC27A3, AC009754.1, ZNF271P, HSPB9, VOPP1, ENSG00000205105, LINC00189, PELI1, CASZ1, AC074050.2, SLC28A3, ALG8, FKBP8, ENSG00000273407, SCPEP1, LINC02593, ZBTB8A, SLC25A17, ENSG00000277966,
AC004918.4, PPFIBP2, RAB5A, RPL11P3, MIR770, LINC03140, TNKS2, H3-3B, PAGR1, ENSG00000255280, SDR39U1, ENSG00000196933, THSD7A, RNF214, QSER1, YWHAE, C2, UPK1A, MRPL10, IL10RB, CRIPTO, CELSR2, ENSG00000233270, STMN1, TRIM25,
ENSG00000240777, APPL2, KCNJ16, UTP18, KCTD8, LOXL1-AS1, KLHL8, PLEKHB1, HSD3B1, GPR160, LOC107985535, UBE2K, TMOD3, AC009511.2, E2F1, ENSG00000278965, TSPAN7, FAM110B, ITGB5, MTHFD2P7, GTF2I, ZNF852, ENSG00000258168, SLC9A1, ACOT7,
CHD3, POLL, SCTR, LDAH, SLC41A1, CCR3, DAXX, AC093916.1, KCTD14, FOSL2, CAPNS1P1, FXR1, ALKBH2, SNX16, RPUSD1, SLC37A1, AC008572.1, BRSK1, ZCCHC2, ZNF491, ENSG00000213033, ADAMTS7P4, OSBP2, ABRACL, RAB40B,
ZNF527, LCEP1, FKTN-AS1, DNAH8, GAB1, ATP6V1G1, ABLIM2, ENSG00000236790, GPER1, SLC12A8, RPSAP1, ENSG00000278951, CCDC150, MEIS1, BRD3, AC244250.1, RSBN1, ENSG00000234476, ADGRF1, PPM1B, SYNE2, PRKCSH, SLC6A11, ENSG00000253654, SLC1A4,
JAK2, NDUFV2, DDX59-AS1, AC093523.1, SLC43A3, ATP8B4, TUBB2A, UXS1, CFAP46, DNAAF11, RAD51C, FBXL5, AC018558.3, BEX3, AL162511.1, UQCC2, GTSF1L, GRAMD1B, NEUROG3, TTL, LMNB2, PLAC8, ZBTB43, ANTXR2, AP005436.1,
MPP1, MYCL, SLC12A2, KALRN, IQSEC2, RN7SL307P, TCEA2, FBXO25, KLC4, DCTN1, SCAMP5, LRRC37A11P, ZNF808, GPR108, ENSG00000254309, PACRG, MFGE8, TMEM143, ZNF592, TMEM41B, RPRD1B, GRHL3, PPP1R11, EIF2B5, DDX60,
RABGAP1L, RPL21P72, PNRC2, COMMD8, RPL13AP16, ITPRIP, TYSND1, ATM, ZNF839, PRLR, SLC9A4, ZNF827, RNA5SP245, LARP1B, TMEM141, WASHC5, LEPR, HELZ, RECK, ZNF438, VIPR1, PAF1, LINC02168, SDCCAG8, AXDND1,
AGL, AC018752.1, BCDIN3D, ENSG00000225506, AL445309.1, TDRD12, NCOA2, CLDND1, FALEC, LINC01925, FBXO44, TLDC2, TULP3, AC015712.7, GC, ENSG00000228261, SLITRK6, LDLRAD4, KCP, NQO1-DT, ELAPOR2, RNY4P34, RGSL1, UBQLN4, NCOR2,
HPCAL1, CERK, ENSG00000271013, OAZ2, FGGY, DPP4, AC007922.1, BDH1, GNAZ, CDKN2A, KBTBD6, ENSG00000267768, TRIM34, CLSTN3, DARS1, BCKDHB, KPTN, ENSG00000254884, HTRA2, BCL2L1, PRKAB2, ENSG00000214283, SLX9, ENSG00000235371, GASK1B-AS1,
KIF5B, LRRK1, PDLIM7, AC025031.4, NFE2, ENSG00000266973, OAT, RGS4, AC074212.1, AL392086.1, ENSG00000120709, SSRP1, LOC124900883, WDTC1, ENSG00000241112, ENSG00000234604, MINCR, ENSG00000214796, KMT5A, LOC105370061, ENSG00000255835, SLC25A5-AS1, GOPC, CLLU1, ENSG00000257198,
CACTIN, COMMD10, CCDC149, USP48, CFAP74, KIF3A, CYMP, KATNB1, TMEM71, ENSG00000253912, VCPKMT, BCL9L, RNA5SP150, GCLC, ABI2, BLTP1, ENSG00000233860, PABPC4L, BRAP, AC012409.4, PAG1, AC067751.1, SF3B5, RNF220, LCN2,
LINC-PINT, TRGVB, LOC101929718, AC084082.1, C1RL-AS1, AC009118.1, SUGT1P3, ARHGAP19, FIS1, H1-4, TMEM208, LINC01762, ENSG00000250725, TTBK1, PTPN1, AC103808.1, PRCC, ENSG00000240027, FPGS, KIAA0408, SMG5, TNPO2, KIAA1191, SEMA5B, PKHD1,
PLCH2, SYNGR3, VAMP1, GNAS, CTTNBP2, LINC01089, CMTM6, ANXA1, ZNF142, MOCS1, ENC1, ODAM, ENSG00000260165, ENSG00000261759, SECISBP2, RNF26, GNPDA1, STK32A, GPR166P, RNU6-662P, ARHGAP45, ENSG00000258284, LOC105369908, CWH43, DST,
MALAT1, FOXO4, ZNF843, DGLUCY, RPL37, ERP44, AC017104.3, RHBDF1, TMEM167B, TRIM65, NRDC, GPR157, RORC, ATP6V0E1, SLC39A13, AC116609.2, ENSG00000234784, RPSAP54, RGL1, RN7SL518P, SH3BGRL3, ZNF589, NXPE3, ZMYM1, DHRS9,
TBXT, LOC100422519, ULK2, AC010336.2, AAAS, MIR3978, AKAP1, ENSG00000279378, PRR18, DDI2, LINC01229, JAKMIP2, ENSG00000242911, FAM167A, LOC105374235, PPWD1, ZNF584, CDHR2, IDH1, GUSBP11, KCNB1, ENSG00000279002, MRPS25, NDUFA11, SEMA3A,
ENSG00000279322, AL161937.1, MIR4733, IL9, PALS1, AC132872.2, PCGF1, GARNL3, TNPO1, FHDC1, SPG11, FOXC1, AC063962.1, ICMT-DT, ENSG00000225336, AL589765.2, TMEM260, ABCB7, DGKI, ITGA5, AP001625.2, EIF3K, RHEX, ENSG00000219262, ZNF12,
RNU6-481P, KDF1, CCDC138, SCN4B, GOLGA2P5, LOC124902108, STPG2, ADK, ZNF548, ATRAID, NUBPL, AP005137.2, ENSG00000179362, MYL6B, PFAS, LOC124900432, CYP4F3, RIN2, RNU7-160P, CAP1, AC090679.2, POLR2M, DCAF11, MYT1, AL139099.1,
AL583722.1, PCSK1, DOCK9, ENSG00000267778, SPOUT1, ENSG00000225979, ST3GAL4, MTMR2, SPEG, SPON2, TSPAN15, YWHAH, LOC124902280, GTF3C2, ENSG00000253390, IPO4, PPAT, AC009107.1, LINC02029, RPL23AP23, THRSP, ENSG00000283355, ACAP2, CATSPER2P1, AC008440.3,
ALG1, ENSG00000237438, PGAP1, LSM11, RABIF, ZNF175, ALKBH7, RNY3P7, AC093248.1, RAP1A, TBC1D17, SLC39A2, RPS27A, DBF4B, EGLN3, SLC29A3, LOC124900476, AC092916.1, PHLDB1, TXLNB, STC2, ENSG00000227177, ENSG00000267417, DPYS, UBC,
FDCSP, KLHL21, TP53I3, MTR, EMC2, RABEPK, MYB, TTLL13, SEC22B, MORN3, CDK8, ZDHHC1P1, ENSG00000246982, PDCD4, STX18, INSM2, ARL14EP, ENSG00000223475, POFUT4, PDS5B, NSMCE1, ENSG00000254973, LOC124900193, LOC100421273, AC005100.1,
SLC38A11, DRAP1, LMBR1, CMIP, ENSG00000235944, STX19, ZNF214, FLJ33534, LINC01455, MTND6P7, MIF, SETDB1, GMPPB, PI4K2A, ENSG00000228485, RNFT1, QKI, ANKRD31, CPSF6, MROCKI, ENSG00000241990, EIF2AK3, YIPF7, ARHGEF2, AL138885.2,
AC122134.1, ENSG00000282870, ENSG00000273167, BHMT2, GCOM1, LINC00940, TTLL7, MTHFD1L, ALDH1A1, ASPM, ZKSCAN1, LINC01641, LRRC8C, ARL6IP1, ENSG00000242737, ENSG00000271099, MRPS33, ENSG00000238141, TOP2A, TPRG1, GTF2IRD1P1, DPH5, ENSG00000259459, ARHGEF11, ZNF133,
PKD1L2, RRP12, RPL32P20, RWDD3, OR7A5, AC096759.2, TRIM16, ZNF418, LRRC61, GPC6, PLPP6, STK32B, ENSG00000276107, AL445685.1, PRMT5, RSAD1, TTN, MTHFS, TOP6BL, LOC105373346, WARS2-AS1, ATP8A1, CRLF1, ABCB4, CLK3,
SEC14L1P1, ITGA1, EIF2S2, ACAD10, RNASEL, TSPAN17, DMRT2, KIAA0040, GRPEL2, LINC01623, ZCCHC8, NPHP3-AS1, ITGB3, FBXL19, EIF2B1, UBE4A, NUP88, H3C9P, AL392089.1, ENSG00000233405, ENSG00000261067, RPS6KA2, ZC3H7A, NAXE, EVL,
RNF212, LINC00471, PRKD2, SYPL1, ENSG00000273189, CENPW, PNPLA1, AL162582.1, HAX1, ENSG00000264289, ENSG00000279908, IL11RA, CCDC144CP, NMU, PRRT1, RABGAP1, ARPC5L, ENSG00000233529, SETD1A, LOC124904546, ZSCAN9, ARHGEF10L, ENSG00000259635, RPL7L1P12, AC069503.1,
ELP5, ENSG00000249798, CDT1, CTDSPL, MRPS27, CHAF1B, ENSG00000232455, HMOX1, NQO2, MRPL1, RPP38, RNA5SP127, FBXW2, KRTCAP2, SYPL1P2, ENSG00000260899, RNU4-12P, ST13P4, SELENOP, AL121759.2, AC008738.5, AC093904.1, MIR6124, PSME3, ENSG00000242797
